GO term: histone H4 reader activity
Species: Mus musculus
Database: Gene Ontology annotations
Description: A histone reader that specifically binds either to an unmodified histone H4 or a form modified by a post-translational modification on a specific residue. The most common PTMs on histones are methylation, acetylation and phosphorylation.
Identifier: GO:0140008
Parent terms: is a histone reader activity
Child terms with annotated genes: histone H4K20me2 reader activity (6); histone H4K12ac reader activity (1); histone H4K5ac reader activity (1); histone H4K16ac reader activity (5); histone H4K20me1 reader activity (4); histone H4K20me3 reader activity (1)
Aspect: molecular function
Evidence codes: IBA biological aspect of ancestor; IDA direct assay; IEA electronic annotation; ISO sequence orthology

Genes annotated directly (4):
- Brd4 (bromodomain containing 4): enables, ISO
- Brdt (bromodomain, testis-specific): enables, IDA PMID:12861021; IDA PMID:19794495; IDA PMID:22922464
- Tdrd3 (tudor domain containing 3): enables, IBA; IEA; ISO
- Thap7 (THAP domain containing 7): enables, IEA; ISO

Further genes annotated to more specific terms (14):
Baz2a, Brd2, Dpf2, Kdm4a, L3mbtl1, L3mbtl2, Mbtd1, Msl3, Msl3l2, Ncapg2, Pwp1, Taf1, Trp53bp1, Ttll12
